Regulator: ARNT (aryl hydrocarbon receptor nuclear translocator)
Species: Homo sapiens
Database: RegNetwork

Targets (1945):
AAAS, AANAT, AARS1, AARS2, ABCB6, ABHD10, ACOT1, ACOT2, ACOT6, ACTG1, ACTN1, ACTR1A, ACVR1C, ACVR2B-AS1, ACY1, ADAM15, ADAM9, ADAMTS13, ADAMTS19, ADAMTS8, ADAMTSL3, ADCY1, ADCY3, ADCY5, ADGRB2,
ADGRL1, ADK, ADO, ADORA2B, ADPGK-AS1, ADPRS, ADRA1D, AFAP1L1, AFG2B, AGAP1, AGAP3, AHCYL1, AHCYL2, AHDC1, AHR, AHRR, AIFM3, AIMP2, AIP, AJUBA, AKAP1, AKIRIN2, AKT1S1, ALCAM, ALDH6A1,
ALDOA, ALKAL1, ALKBH5, ALOX12-AS1, ALX1, AMD1, AMMECR1, AMMECR1L, AMPD2, ANGPTL6, ANKRD12, ANKRD13B, ANKRD27, ANKRD28, ANKRD35, ANKRD40, ANKRD6, ANKRD63, ANKS1A, ANTKMT, ANXA6, AP1S2, AP2B1, AP4S1, APC,
APEH, APLN, APLP2, APOBR, APTR, AQP3, AQP5, ARAP1, ARF4, ARFGAP2, ARFGEF1, ARHGAP15, ARHGAP20, ARHGAP26, ARHGAP27, ARHGAP33, ARHGDIA, ARID1A, ARID3A, ARK2C, ARL4D, ARMC6, ARMCX1, ARMCX3, ARMCX4,
ARMH1, ARNT, ARNT2, ARPC5, ARRB1, ARRB2, ARSG, ART1, ARX, ASCC2, ASIC1, ASPDH, ASPHD1, ATF2, ATF3, ATF5, ATF7, ATF7IP, ATG3, ATIC, ATOSA, ATP12A, ATP13A3-DT, ATP2B1-AS1, ATP5F1A,
ATP5MC1, ATP6AP2, ATP6V1E1, ATP6V1F, ATP8A1, ATP8B5P, ATXN3, ATXN7L2, AZIN1, B3GALT2, B3GALT5-AS1, B4GALT2, BACC1, BACE1, BACH1, BAHCC1, BARHL1, BCAT2, BCDIN3D-AS1, BCL11A, BCL11B, BCL7C, BECN1, BEND3, BEST3,
BET1L, BEX4, BFSP1, BFSP2, BHLHA9, BHLHE22, BHLHE40, BHLHE41, BICRA, BIRC6, BLM, BLOC1S1, BLOC1S1-RDH5, BMP6, BMP7, BNC2, BNIP3, BOK-AS1, BOP1, BRCA1, BRD7, BRF1, BRIX1, BRSK1, BTAF1,
BTBD9, BUD23, BUD31, BZW1, C10orf95, C14orf132, C17orf107, C19orf48P, C1GALT1, C1QBP, C1QTNF2, C1S, C2orf72, C4A, C4B, C4B_2, C7orf57, C8orf44, C8orf44-SGK3, C9orf85, CA10, CA9, CAB39, CABLES1, CACNA1B,
CACNA1F, CACNA1I, CACNA2D2, CACNB3, CACNG1, CACNG4, CAD, CAHM, CALCR, CAMK2B, CAMK2D, CAMK2N1, CAMK2N2, CAMKK1, CAMKV, CANX, CARF, CARMIL3, CATSPERD, CAVIN3, CBARP, CBLN1, CBX3, CBX6, CBX7,
CCBE1, CCDC106, CCDC107, CCDC12, CCDC166, CCDC78, CCDC85B, CCIN, CCN1, CCNE1, CCNJ, CCNL1, CCNYL1, CD164, CD320, CD47, CD83, CDC26, CDC42, CDC42EP5, CDCA7L, CDH22, CDK2, CDK2AP2, CDK5,
CDK6, CDKL3, CDRT4, CEBPA-DT, CELF1, CELF2, CENPO, CEP57, CEP89, CERS1, CERS5, CFAP97D1, CFAP99, CFL1, CGREF1, CHAD, CHASERR, CHCHD10, CHD3, CHD4, CHD6, CHD7, CHIC2, CHMP1A, CHMP2A,
CHMP3, CHRD, CHRFAM7A, CHRM1, CHRNB1, CHRNE, CHTF8, CIART, CIB1, CIBAR1-DT, CIMIP4, CINP, CIPC, CIRBP-AS1, CITED2, CKAP5, CKMT1B, CKS1B, CLCNKB, CLDN11, CLDN18, CLOCK, CLSPN, CLUH, CLVS2,
CMIP, CNBP, CNIH3, CNOT4, CNPY3, CNR1, CNTFR, COA5, COBLL1, COL12A1, COLGALT1, COMMD8, COPS7A, COPZ1, COQ10A, CORO6, COX6A1, COXFA4L2, CPEB1, CPEB2, CPLX3, CPNE7, CPSF7, CREB1, CREB5,
CREBL2, CRIM1, CRISPLD1, CRMP1, CRNDE, CROCC, CRPPA, CRY1, CRY2, CSGALNACT2, CSKMT, CSNK2A1, CSRP1, CST11, CTBP2, CTDSPL, CTHRC1, CTIF, CTNNA1, CTNS, CTRL, CTSA, CTSD, CTSK, CUL1,
CUL4A, CUTA, CUX1, CUX2, CYP1A1, CYP1B1, CYP26B1, DACT3, DACT3-AS1, DBI, DCAF7, DCHS1, DCLK1, DCLK3, DCP1A, DCP1B, DCPH1, DCST1-AS1, DDAH1, DDI2, DDN, DDR1, DDX39A, DEFB124, DEGS1,
DENND5A, DENND6A, DEPDC7, DERL1, DGKH, DHRS3, DHX16, DHX35, DHX40, DIP2A, DIP2A-IT1, DIP2C, DLEU2, DLG1-AS1, DLGAP1, DLGAP4, DLL4, DLX2, DMPK, DMRTA2, DNAAF10, DNAAF19, DNAI2, DNAJB14, DNAJB3P,
DNAJB9, DNAJC11, DNAJC16, DNAJC4, DNAJC8, DNAL4, DOC2B, DOC2GP, DOCK3, DOCK5, DPH2, DPP6, DRAP1, DRD4, DSTYK, DTNB, DTX3, DUSP10, DUSP2, DUSP7, DVL1, DVL2, DYNC1LI1, DYNC2I2, DZIP1,
EAF2, EBAG9, EBNA1BP2, ECEL1P2, ECPAS, EEF1B2, EEF1D, EEF1G, EEFSEC, EFCAB5, EFL1, EFNA4, EFNA5, EFNB3, EGLN2, EGR1, EGR2, EGR3, EHMT2, EIF2AK4, EIF2B3, EIF3A, EIF3B, EIF3J-DT, EIF4B,
EIF4E3, EIF4G1, EIF5A, EIF5A2, ELAC2, ELAVL3, ELK1, ELOVL3, ELOVL4, ELOVL5, EMC1, EMCN, EML2, EML3, EN2, ENKD1, ENO2, ENO3, ENOPH1, ENTPD1, ENTPD4, EP300, EPAS1, EPB41, EPB41L1,
EPB41L4B, EPDR1, EPHB6, EPO, EPOP, EPS8L1, ERAL1, ERCC8, ERF, ERI3, ESCO2, ESPN, ESR1, ESRP2, ESRRA, ETFB, ETV4, EWSR1, EXOC3L1, EXOC3L2, EXOSC5, EXOSC6, EXT1, EZH2, FAAH,
FABP9, FADD, FAF1, FAHD1, FAM110B, FAM163A, FAM171A2, FAM193B, FAM217B, FAM222B, FAM229A, FAM237A, FAR1, FBXL15, FBXL16, FBXL19, FBXO27, FBXO32, FBXO33, FBXO34, FBXW8, FBXW9, FCHO2, FEZ1, FEZF1-AS1,
FGD6, FGF6, FGF8, FGFR1, FHDC1, FHIP1B, FHOD3, FIBP, FITM2, FIZ1, FKBP1A, FKBP1A-SDCBP2, FKBP4, FKBP5, FLT1, FMR1, FNBP1L, FOS, FOXA2, FOXB2, FOXN3, FOXO1, FOXO3, FOXP1, FOXP2,
FOXQ1, FOXRED1, FPGT, FPGT-TNNI3K, FSHR, FST, FTMT, FUT2BP, FUT8, FUT8-AS1, FUT9, FXYD7, FZD10-AS1, FZD5, FZD7, G6PC3, GABBR2, GAD1, GALNT12, GALNT16, GALNT17, GALR2, GAPDH, GATB, GBX2,
GCC1, GCFC2, GDF1, GDF6, GDF7, GDI1, GDNF, GFOD1, GJB6, GLRA1, GMIP, GNAO1-AS1, GNL3, GNS, GPC3, GPM6B, GPN2, GPR146, GPR161, GPRC5B, GPRC5C, GREM1, GRIA3, GRIA4, GRIN2A,
GRIN2B, GRK4, GRK5, GSK3B, GSN, GSR, GTF2A1, GTF2F2, GTF2IRD1, GTPBP1, GTPBP3, GUCY1A2, GZMA, H1-1, H2AC1, H2AC11, H2AC12, H2AC13, H2AC14, H2AC15, H2AC20, H2AC25, H2AJ, H2AZ1, H2BC14,
H2BC26, H2BC3, H2BC4, H3-3A, H3C1, H3C10, H3P6, H4C1, H4C11, H4C12, HAND2, HAPSTR1, HDAC3, HDAC7, HDIP1, HEATR9, HECA, HECTD3, HEG1, HELT, HERC4, HERPUD1, HES1, HES3, HES5,
HES6, HEXA-AS1, HEXIM1, HEXIM2, HEY1, HEY2, HIBADH, HIC2, HIF1A, HIF1A-AS2, HINT1, HIPK1, HIRA, HLX, HMBOX1, HMGA1, HMGN2, HMX2, HNRNPA1, HNRNPA1P10, HNRNPD, HNRNPH2, HNRNPU, HNRNPUL1, HOTAIR,
HOXA-AS3, HOXA10, HOXA10-AS, HOXA10-HOXA9, HOXA11, HOXA5, HOXA7, HOXB-AS3, HOXB3, HOXB4, HOXB5, HOXB7, HOXB8, HOXC13-AS, HOXC4, HOXD1, HOXD3, HOXD4, HOXD9, HPGD, HPS6, HS3ST3B1, HS6ST3, HSDL1, HSF1,
HSF4, HSP90AA1, HSPA8, HSPB9, HSPD1, HTR1D, HTR4, HTR5A, HTR5A-AS1, HUNK, HUS1B, IFRD2, IFT25, IGF2BP1, IGF2R, IGFBP3, IGFBP7, IGFBPL1, IGSF22, IKZF2, IL15RA, IL17D, IL18, IL1RAP, IL3,
IL7, ILF3, ILF3-DT, IMMP1L, IMMT, INCA1, ING2, INHA, INHBB, INPP5J, INSRR, INSYN1, INTS6, IPMK, IQGAP2, IQSEC1, IRF1, IRS1, IRS4, IRX2-DT, IRX4, ISG15, ISL1, ISL2, ISM1,
ITGA3, ITPRID2, IZUMO4, JADE2, JADE3, JAG1, JDP2, JMJD8, JOSD2, JUN, KALRN, KANK4, KANSL1, KANSL1-AS1, KAT14, KAT6B, KAZALD1, KBTBD13, KCNA2, KCNA4, KCNA7, KCNAB3, KCND1, KCNG1, KCNH2,
KCNH4, KCNH7, KCNJ12, KCNJ14, KCNK1, KCNN4, KCNQ1DN, KCNQ5, KCP, KCTD1, KCTD11, KCTD15, KCTD19, KDM1B, KDM3A, KDM3B, KDM4B, KDM5A, KDM6B, KHDRBS1, KIAA1217, KIAA1958, KIAA2013, KICS2, KIF18A,
KIF1A, KIF1B, KIF1C, KIF5A, KIFC2, KITLG, KL, KLF1, KLF11, KLF15, KLF4, KLF6, KLHDC3, KLHL35, KLRG2, KMT2A, KMT2B, KMT2E, KRT14, KRT15, KRT16, KRT16P2, KRT16P3, KRT20, KRTAP2-2,
KRTAP2-3, KSR2, KYAT1, L3MBTL3, LAMC1, LAMP1, LBX1-AS1, LCAT, LCK, LCNL1, LCORL, LCTL, LDB1, LDLRAP1, LEMD3, LEP, LETM2, LFNG, LGALSL, LHFPL4, LHFPL6, LIAT1, LIN28B, LIN37, LINC00886,
LINC01124, LINC02381, LMNA, LMO2, LMO3, LMOD1, LMTK2, LNCOC1, LNPK, LNX1, LOC100129620, LOC100130872, LOC100132215, LOC100507547, LOC256880, LOC283214, LOC283856, LOC375196, LOC392232, LOC646903, LOC729609, LOC730183, LONP1, LONRF1, LOXL1,
LOXL1-AS1, LPCAT4, LPL, LPP, LPP-AS2, LPXN, LRG1, LRIG3, LRP3, LRP5, LRPPRC, LRRC26, LRRC37A3, LRRC42, LRRC47, LRRC59, LRRC8B, LRRC8D, LRRK1, LRRN2, LRRTM2, LTAP1, LTBP4, LVRN, LYPD1,
LYPD6, LZTFL1, LZTS2, MACROD1, MAD2L2, MAEA, MAFA, MAFF, MAFK, MAGI2-AS3, MAL2, MAML3, MAN1C1, MAP1LC3B, MAP2K4, MAP3K10, MAP4K3, MAPK12, MAPK8IP3, MAPRE1, MAPRE2, MAPT, MAPT-IT1, MARCHF4, MARCKS,
MASTL, MAT2A, MATCAP1, MATR3, MAX, MB21D2, MBLAC1, MBTD1, MCFD2, MCM3AP-AS1, MCMBP, MCOLN1, MDC1, MDFIC, MECP2, MED30, MED31, MEF2D, MEGF9, MEIOC, MEIS2, MEMO1, MEOX2, MEPCE, MET,
MEX3A, MEX3B, MFSD2A, MGAT4A, MGC12916, MGLL, MGST1, MID1IP1, MILIP, MIR106A, MIR1204, MIR124-2HG, MIR124-3, MIR1244-1, MIR1244-2, MIR1244-3, MIR1247, MIR125B2, MIR1281, MIR129-2, MIR1292, MIR142, MIR1469, MIR146B, MIR18B,
MIR196A2, MIR19B2, MIR20B, MIR219A2, MIR23A, MIR27A, MIR3132, MIR3143, MIR3187, MIR32, MIR330, MIR33B, MIR3621, MIR363, MIR3917, MIR3918, MIR4254, MIR4258, MIR4323, MIR4485, MIR4489, MIR4647, MIR4657, MIR4666A, MIR4669,
MIR4690, MIR4727, MIR4740, MIR4751, MIR4779, MIR4787, MIR4801, MIR499B, MIR548AO, MIR559, MIR5696, MIR592, MIR611, MIR630, MIR7-1, MIR9-3, MIR92A2, MIR933, MIR939, MLLT6, MLX, MNT, MOCS3, MON1A, MORC2,
MORF4L2, MORF4L2-AS1, MOSPD2, MOV10, MPC1L, MPRIP, MRPL27, MRPL35, MRPL36, MRPL43, MRPL45P2, MRPL49, MRPL53, MRPL57, MRPS15, MRTFA, MSANTD2, MSH5, MSH5-SAPCD1, MSI2, MSL2, MTCH1, MTCL2, MTDH, MTF2,
MTHFR, MTR, MTRNR2L8, MUC1, MUCL3, MVB12B, MVP, MXD4, MXI1, MYF5, MYO1E, MYO9A, N4BP3, NAA15, NAA25, NAA35, NACC1, NAGPA, NALF2, NAV2, NCEH1, NCKAP5L, NCOA1, NCOA2, NCOA6,
NCOR1, NCOR2, NDUFAB1, NDUFAF8, NDUFS3, NECTIN1, NEGR1, NEK6, NELFA, NES, NEURL1, NEUROD1, NEUROD2, NEUROG1, NEUROG2, NEXMIF, NFATC1, NFIX, NFKB1, NFKBIB, NFKBID, NFYA, NHLRC1, NHS, NHSL2,
NHSL3, NIBAN2, NIP7, NIT1, NLGN2, NME2, NOA1, NOC2L, NOC4L, NOG, NOL3, NOL4L, NOP10, NOP53, NOP56, NOP58, NPAS4, NPM1, NPM3, NPR1, NPR3, NR0B2, NR1D1, NR2C2, NR2F2,
NR3C1, NR5A1, NR6A1, NRADDP, NRAS, NRF1, NRG2, NRGN, NSD1, NSF, NSFP1, NSMCE2, NSMCE3, NT5DC2, NTAN1, NTN1, NTN3, NTRK3, NUCLEOLIN, NUDT10, NUDT11, NUDT8, NUP153, NUP62CL, OGT,
OIP5-AS1, OLFM2, OLIG2, ONECUT1, ONECUT3, OPA3, OPRD1, OR10A5, OR51B6, OR5I1, OSBPL10, OSBPL6, OSBPL8, OSER1, OSER1-DT, OTUD1, OTX2, OTX2-AS1, OXSR1, P2RY13, P4HTM, PA2G4P4, PABPC1, PABPC4, PADI2,
PAFAH1B1, PAGR1, PAICS, PAN3, PANK3, PANK4, PARN, PAX2, PAX6, PC, PCBP1, PCBP1-AS1, PCCB, PCDH8, PCDHA6, PCDHB15, PCDHGA10, PCDHGA11, PCDHGA12, PCDHGA4, PCDHGA5, PCDHGA8, PCDHGA9, PCDHGB5, PCDHGC3,
PCED1A, PCGF5, PCM1, PCP2, PCYOX1, PDCD6IP, PDE4A, PDGFA, PDIA5, PDK2, PDLIM5, PDS5A, PDZRN4, PELP1, PER1, PET100, PET117, PEX16, PFKFB3, PFN1, PFN3, PGCKA1, PGGT1B, PGRMC2, PHF20,
PHF24, PHLDA3, PHLPP1, PHOX2B, PHPT1, PI4KA, PI4KAP2, PIAS1, PIAS2, PIERCE1, PIGV, PIM2, PIP4P1, PIP5K1A, PITPNM1, PITPNM2-AS1, PITPNM3, PJVK, PKD1P1, PKP4, PLCB1, PLCB3, PLD6, PLEKHA3, PLEKHG2,
PLEKHN1, PLIN1, PLPBP, PLPP1, PLPP4, PLTP, PLXNA3, PLXND1, PML, PNMA2, PNPLA6, POFUT4, POLK, POLR1B, POLR1D, POLR1G, POU2F2, POU3F1, POU3F2, PPARA, PPARGC1A, PPFIA3, PPIA, PPIC, PPM1B,
PPP1R12C, PPP1R14A, PPP1R18, PPP1R1B, PPP1R3B, PPP1R3C, PPP1R3D, PPP1R9A, PPP2R5B, PPP3CA, PPRC1, PPTC7, PRCD, PRDM11, PRDM13, PRDM16, PRDM8, PRELID3A, PREPL, PREX2, PRKG1, PRLHR, PRLR, PRMT2IP, PRMT5,
PRMT6, PROK2, PROKR2, PRPF38A, PRPS1, PRPS2, PRR18, PRR3, PRRG3, PRRT1, PRRT2, PRRX1, PRSS36, PSD, PSD2, PSEN1, PSENEN, PTBP1, PTCH1, PTCHD1, PTCHD4, PTEN, PTF1A, PTGER2, PTGES2-DT,
PTGES3, PTH1R, PTMA, PTP4A3, PTPDC1, PTPRCAP, PTPRF, PTPRO, PTPRS, PURB, PWWP2A, PYCR2, PYCR3, QPCT, QRICH1, QTMAN, RAB11B, RAB11FIP1, RAB21, RAB24, RAB30-DT, RAB3A, RAB3IL1, RAB6A, RABEP1,
RACK1, RAD21L1, RAD51, RAD51B, RAI1, RAI14, RALBP1, RALGAPB, RALGPS1, RALY, RANBP1, RAP1A, RAP1GAP2, RAP2B, RAPGEF3, RAPGEF4, RARA, RARG, RASA2, RASAL3, RASGRP2, RAVER1, RBBP6, RBBP7, RBL1,
RBM15B, RBM27, RBM3, RBM45, RBM6, RC3H2, RCOR2, RCVRN, RDH5, REL, RELB, REPIN1, RERG, RETREG1, REV1, RFX4, RGP1, RGS16, RGS7, RGS7BP, RGS9BP, RHBDL1, RHEBL1, RHOBTB2, RHOF,
RICTOR, RILPL1, RIMBP2, RMC1, RMDN2, RNASEK, RNASEK-C17orf49, RNF103-CHMP3, RNF125, RNF128, RNF138P1, RNF208, RNF212, RNF38, RNF41, RNU6-19P, RNU6-31P, RO60, ROBO2, RORC, RPIA, RPL10L, RPL13A, RPL13AP5, RPL23A,
RPL36AL, RPL8, RPRD1A, RPRD2, RPRML, RPS18, RPS19, RPS26, RPS28, RPS6KA4, RREB1, RRP1, RRP7BP, RSBN1, RSPO4, RSPRY1, RTN2, RTN4RL1, RUFY1, RUFY3, RUSF1, RXRB, RYR2, SACK1A-AS1, SACK1D,
SACK1F, SALL1, SAMD4A, SAMD4B, SAPCD1, SAR1A, SART1, SCGB2B2, SCN4B, SCYL1, SDCCAG8, SDK1, SEC24A, SEH1L, SEL1L2, SEMA3E, SEMA4B, SEMA4G, SEMA5B, SEMA6D, SENCR, SENP2, SENP6, SEPTIN4, SEPTIN8,
SET, SETD5, SFRP2, SFT2D2, SFXN2, SFXN5, SGK1, SGO1, SH2D1B, SH3BP4, SH3PXD2A, SHB, SHBG, SHISA6, SHISA8, SHROOM4, SIAE, SIAH2, SIGLEC9, SIK2, SIM1, SIM2, SIPA1, SIX1, SIX2,
SIX5, SKIDA1, SLC12A5, SLC12A6, SLC16A2, SLC16A6, SLC1A2, SLC1A4, SLC24A2, SLC25A1, SLC25A11, SLC25A22, SLC25A26, SLC25A28, SLC25A3, SLC25A36, SLC25A37, SLC25A39, SLC25A43, SLC25A46, SLC26A10P, SLC26A2, SLC26A8, SLC30A3, SLC34A2,
SLC35B2, SLC35G2, SLC38A9, SLC43A1, SLC44A4, SLC4A2, SLC4A7, SLC6A15, SLC6A18, SLC7A14, SLC7A3, SLC7A5, SLCO1C1, SLCO5A1, SLITRK1, SLK, SMAD5, SMAD6, SMAD7, SMAD9, SMC6, SMCR5, SMCR8, SMNDC1, SMO,
SNAPIN, SNORA41, SNORA51, SNORA57, SNORA68, SNORD110, SNORD117, SNORD12, SNORD12B, SNORD12C, SNORD19, SNORD19B, SNORD32A, SNORD33, SNORD34, SNORD35A, SNORD42B, SNORD51, SNORD56, SNORD57, SNORD66, SNORD82, SNORD86, SNORD88A, SNORD88C,
SNORD90, SNORD95, SNORD96A, SNTA1, SNTB1, SNX30, SNX8, SOAT1, SOCS1, SOCS2, SOCS3, SOD1, SOD3, SORD, SORL1, SOX11, SOX12, SOX14, SOX2, SOX5, SP1, SP4, SPAST, SPATA32, SPCS3,
SPEM1, SPEN-AS1, SPMAP1, SPNS1, SPON2, SPPL2C, SPTBN4, SRCIN1, SREK1, SRP68, SRPK3, SRSF6, SSBP3, ST13, ST14, ST3GAL2, ST6GAL1, ST6GALNAC3, ST7, ST7-OT4, ST8SIA6, STAG1, STARD13, STARD4-AS1, STC2,
STEAP3, STK11, STK40, STMN1, STOX1, STRAP, STUB1, STX16, STX16-NPEPL1, STXBP6, SURF1, SUSD4, SUSD6, SWT1, SYNE2, SYNGAP1, SYNGR3, SYP, SYT1, SYT12, SYT6, SYT8, TACC3, TADA2B, TAF4B,
TAF6, TAFA5, TAP1, TAPBP, TBC1D1, TBC1D10A, TBC1D10B, TBC1D24, TBC1D30, TBC1D5, TBC1D9, TBCEL, TBK1, TBKBP1, TBL1X, TBX18, TBX4, TBX5-AS1, TC2N, TCEA3, TCTA, TDRD1, TDRD3, TEAD4, TENM3-AS1,
TERF2, TEX10, TEX14, TFAP2A, TFAP2A-AS1, TFAP4, TGFB2-AS1, TGFBR1, TGIF2, TGIF2-RAB5IF, TGS1, THAP1, TIAL1, TIMM8A, TIMP3, TIMP4, TINAGL1, TIPARP-AS1, TJP1, TKTL1, TKTL2, TLCD1, TLNRD1, TLX1NB, TM7SF2,
TM9SF2, TMCC1, TMED3, TMEFF2, TMEM109, TMEM116, TMEM125, TMEM126B, TMEM131L, TMEM132E-DT, TMEM164, TMEM185B, TMEM258, TMEM47, TMEM59L, TMEM64, TMEM86B, TMEM91, TMEM95, TMPO, TMPO-AS1, TNF, TNFRSF25, TNNI3, TNPO3,
TNRC6B, TNXB, TOGARAM1, TOM1, TOM1L2, TOMM40, TOMM5, TOMM6, TOP3A, TOX, TPCN1, TPGS1, TPGS2, TPM4, TPP1, TPRN, TRA2B, TRADD, TRAF3IP2-AS1, TRAF4, TRAF7, TRAPPC1, TRAPPC6A, TRAPPC8, TRHDE,
TRIM11, TRIM23, TRIM27, TRIM33, TRIM35, TRIM39, TRIM39-RPP21, TRIM44, TRIM47, TRIM67, TRIM8, TRIP11, TRIP12, TRMO, TRMT1, TRNP1, TRPM7, TRUB2, TSC22D4, TSEN54, TSHZ2, TSHZ3, TSPAN13, TSPAN3, TSPOAP1,
TSPOAP1-AS1, TSSK3, TSSK6, TST, TTC21A, TTC3, TTC34, TTC39A, TTLL11, TTPAL, TUBA4B, TUNAR, TUSC2, TXNDC16, TXNDC17, TXNL1, UBAC1, UBALD1, UBAP2L, UBE2B, UBE2C, UBE2I, UBE2M, UBN1, UBR5,
UBTF, UBXN10, UBXN6, UCK2, UGGT1, UGT1A6, UHMK1, ULK4P1, ULK4P2, ULK4P3, UMPS, UNC5B, UNC5D, UNC93B1, UPP2, UQCC3, UQCRQ, URI1, USF3, USH1G, USP1, USP15, USP19, USP24, USP25,
USP27X, USP3, USP32, USP36, UVRAG, VANGL2, VAV3-AS1, VAX2, VDAC2, VEGFA, VEGFB, VGF, VKORC1, VMA21, VPS26A, VPS37A, VPS37C, VPS8, VSNL1, WASHC5, WDR24, WDR33, WDR43, WDR81, WFIKKN2,
WHAMM, WHR1, WNK2, WNT10A, WNT4, WNT5A, WNT7B, WRN, WSB1, WT1, WT1-AS, WWTR1-AS1, XAB2, XPO1, XPO4, XPO5, XPO6, XRCC6, XTBD1, XXYLT1, XYLT2, YAF2, YARS1, YARS2, YDJC,
YIF1B, YIPF2, YIPF5, YJU2B, YTHDC1, ZBED5, ZBTB16, ZBTB17, ZBTB20, ZBTB25, ZBTB35, ZBTB42, ZBTB45, ZBTB49, ZBTB7A, ZBTB7B, ZC3HAV1L, ZCCHC14, ZDHHC17, ZDHHC23, ZDHHC5, ZEB2, ZEB2-AS1, ZFAND6, ZFAS1,
ZFHX3, ZFP36L1, ZFP91, ZFP91-CNTF, ZFR, ZFX, ZFX-AS1, ZFY, ZGRF1, ZHX2, ZIC2, ZIC4, ZKSCAN8, ZMIZ1, ZMIZ2, ZMYM2, ZMYND19, ZMYND8, ZNF205-AS1, ZNF34, ZNF358, ZNF362, ZNF496, ZNF503, ZNF503-AS1,
ZNF503-AS2, ZNF513, ZNF516, ZNF532, ZNF574, ZNF580, ZNF581, ZNF593, ZNF608, ZNF622, ZNF777, ZNF783, ZNHIT3, ZNRD2-DT, ZNRF1, ZNRF2, ZNRF4, ZPBP, ZSWIM5, ZSWIM6
